# deoxyribose-phosphate aldolase activity

Organism: Mus musculus
Source: Gene Ontology annotations
Aspect: molecular function
Evidence codes: IBA biological aspect of ancestor; IEA electronic annotation; ISO sequence orthology

Catalysis of the reaction: 2-deoxy-D-ribose 5-phosphate = D-glyceraldehyde 3-phosphate + acetaldehyde.

Genes annotated directly (1):
- Dera (deoxyribose-phosphate aldolase): enables, IEA; IBA; ISO

Identifier: GO:0004139
Parent terms: is a aldehyde-lyase activity
